GO term: protein phosphatase inhibitor activity
Species: Candida parapsilosis CDC317
Database: Gene Ontology annotations
Description: Binds to and stops, prevents or reduces the activity of a protein phosphatase.
Identifier: GO:0004864
Synonyms: phosphoprotein phosphatase inhibitor activity
Parent terms: is a phosphatase inhibitor activity; is a protein phosphatase regulator activity
Child terms with annotated genes: protein serine/threonine phosphatase inhibitor activity (2)
Aspect: molecular function
Evidence codes: IEA electronic annotation

Genes annotated directly (1):
- CPAR2_400740 (uncharacterized protein): enables, IEA

Further genes annotated to more specific terms (2):
- CPAR2_700430 (type 1 protein phosphatase-activating protein YPI1)
- CPAR2_102450 (phosphatase regulator)
